# regulation of immune response

Organism: Drosophila melanogaster
Source: Gene Ontology annotations
Aspect: biological process
Evidence codes: IBA biological aspect of ancestor; IDA direct assay; IEA electronic annotation

Any process that modulates the frequency, rate or extent of the immune response, the immunological reaction of an organism to an immunogenic stimulus.

Genes annotated directly (3):
- p38b (p38b MAP kinase): involved in, IEA
- p38a (p38a MAP kinase): involved in, IEA
- Deaf1 (Deformed epidermal autoregulatory factor-1): involved in, IDA PMID:18550807

Genes annotated directly: involved in, IBA (18):
CG43366, Duba, nec, Spn100A, Spn27A, Spn31A, Spn42Da, Spn42Db, Spn42Dc, Spn47C, Spn55B, Spn75F, Spn77Ba, Spn77Bb, Spn77Bc, Spn85F, Spn88Ea, Spn88Eb

Further genes annotated to more specific terms (232):
CG32795, foxo, l(2)34Fc, dnr1, MED6, Pvr, htl, Prx5, key, Uba2, mir-961, Toll-7, mir-313, lwr, Uev1A, DptA, modSP, CG13373, CG9733, Atg6, Hr78, Mmp2, Myc, mir-275, spz5,
cactin, Crag, Myd88, Spn42Dd, Gbp1, Sec31, SH3PX1, LanB1, Vps15, tub, PGRP-LE, kug, Etl1, Hayan, RYBP, MED25, Charon, IKKepsilon, HBS1, brm, Sting, puf, Slmap, bnl, CG13994,
mir-960, otu, Dredd, eIF3f1, GNBP2, mir-277, aub, Arf1, Dcr-2, pirk, smog, psh, pnr, Ntf-2, cact, vvl, CNT2, Parp1, cGlr1, lncRNA:Vinr, dgrn, DMAP1, Uba3, UbcE2M, Glyp,
Pitslre, Aos1, CG32817, Rassf, mir-964, hep, CG3700, mtd, teq, Pvf2, cGlr2, EMRE, asRNA:CR11538, Dif, cad, mir-308, ECSIT, Mt2, TM9SF2, bam, slif, akirin, PGRP-SC2, Tak1, GstO2,
CG4325, SP2353, CG3176, dlg1, CanA1, betaCOP, CG4968, TM9SF4, chico, nub, PGRP-SC1a, GNBP-like3, hyd, PGRP-LC, dl, CG1299, Nsun5, scny, lncRNA:CR33942, Usp2, CG42359, Jra, ac, sima, mir-252,
Spt6, PGRP-LB, Stat92E, Nxt1, Rel, CG30371, PGRP-SA, PGRP-SC1b, mir-317, CG18262, PGRP-LA, puc, Fadd, CG30148, mor, spz, bsk, sick, CG8046, trbd, Ubc4, Traf6, sphe, PDCD-5, Dark,
Diap2, Pli, Drice, Lam, ben, SkpA, mir-981, Pp4-19C, psidin, lola, asrij, upd1, SPE, sax, Prosalpha6T, mop, kay, Tab2, senju, mir-962, velo, mir-9a, Pp1alpha-96A, mir-310, grass,
PGRP-LF, mir-34, CG42830, Sumo, CG30375, unc-45, CG4927, Tl, PGRP-SD, btl, imd, Tehao, snoRNA:U3:9B, RluA-2, Hat1, mir-312, eff, wisp, Rala, IKKbeta, His2Av, Gprk2, flfl, wun, LRR,
casp, Pebp1, Dsp1, Spn28Dc, mir-311, E(bx), Ubc7, GNBP3, LysE, CG12780, Ptip, tefu, slmb, CYLD, Ide, Kots, Sp7, LUBEL, Doa, mir-959, Su(var)2-10, Herc4, CG17985, DPCoAC, Cul1,
Eip75B, pll, GNBP1, PPP4R2r, Dro, ush, faf

Identifier: GO:0050776
Parent terms: is a regulation of immune system process; is a regulation of response to stimulus
Regulates: regulates immune response
Child terms with annotated genes: immune response-regulating signaling pathway (33); regulation of humoral immune response (91); regulation of innate immune response (182); negative regulation of immune response (66); positive regulation of immune response (142)
